Pathway: homocarnosinosis pathway
Species: Rattus norvegicus
Database: Rat Genome Database Pathway Ontology annotations
Description: The pathway involved in a progressive neurologic disorder resulting from a deficiency of homocarnosinase.
Identifier: PW:0001979
Synonyms: HOMOCARNOSINASE DEFICIENCY PATHWAY; homocarnosinosis disease pathway
Parent terms: is a inborn error of amino acid metabolism pathway; is a inborn error of brain metabolic pathway
Evidence codes: ISO sequence orthology

Genes annotated directly: ISO from SMPDB (23):
Gls2, Cad, Got2, Glul, Qars1, Aldh4a1, Ears2, Ppat, Gclc, Nagk, Gmps, Gnpnat1, Gfpt1, Nadsyn1, Cps1, Gclm, Gpt, Abat, Gsr, Glud1, Gad1, Aldh5a1, Gss
